muscle cell of abdominal 3 ventral longitudinal muscle 2
Drosophila melanogaster, FlyBase phenotype annotations (phenotypic class, or the anatomical structure affected)

Any muscle cell (FBbt:00005074) that is part of some abdominal 3 ventral longitudinal muscle 2 (FBbt:00058572).

Identifier: FBbt:00000758
Synonyms: A3 VL2 cell
Parent terms: is a muscle cell of A1-7 ventral longitudinal muscle 2; is a abdominal 3 ventral longitudinal muscle cell; part of abdominal 3 ventral longitudinal muscle 2

Genes whose perturbation gives this phenotype (1):
- numb (numb): numb<1> PMID:8426233
